Organism: Caenorhabditis elegans
Source: WormEnrichr library GO Biological Process GeneRIF Predicted zscore
Set type: genes predicted for the term from their co-expression with genes already linked to it

Genes (200):
aat-5, abts-3, acy-2, aex-3, amt-3, arcp-1, atln-2, B0198.3, bug-1, C03H5.6, C26D10.6, C29H12.6, cab-1, cah-6, cal-4, camt-1, ccb-1, cdka-1, cest-19, cfi-1, cha-1, ckr-2, cla-1, clh-2, clip-1,
cmk-1, cpna-5, daf-37, daf-5, dgk-1, dgk-3, dgk-5, DH11.5, dmsr-1, dmsr-8, dop-1, dop-2, dop-5, dyc-1, dyn-1, eat-4, egl-10, egl-19, egl-2, egl-21, egl-8, exp-2, F10E7.9, F19C6.3, F21D12.3,
F28E10.1, F32B5.7, F54C9.7, F54G2.1, flp-1, fmil-1, frm-3, frm-8, gar-1, gar-2, gbb-1, gbb-2, gfrl-1, glb-25, glc-3, glr-5, gpa-7, gpcp-1, grk-2, H01G02.3, H10E21.5, H11E01.3, hda-4, hif-1, ida-1,
ilcr-1, inx-1, jip-1, jnk-1, jph-1, K05F1.6, K09E9.4, kcc-2, kcnl-1, kin-1, kin-2, klp-4, kvs-3, lad-2, lec-3, lev-10, lfi-1, lgc-39, lgc-46, lgc-56, lge-1, lim-9, lin-14, madd-4, marc-5,
mec-1, mfsd-6, mgl-2, mgl-3, mig-39, mpz-1, nca-2, ncx-4, nep-11, nep-21, nep-26, nhr-1, nlp-13, nlp-14, nlp-8, npr-2, npr-7, nrsn-1, nrx-1, nssp-70, olrn-1, pde-1, pde-3, pde-4, pdfr-1,
pghm-1, pitp-1, plc-1, pll-1, prhg-1, ptl-1, ptp-3, qui-1, rab-3, rbf-1, rgs-6, rhgf-1, rimb-1, rpy-1, sad-1, sbt-1, seb-3, shl-1, sipa-1, slo-1, slo-2, snt-4, sol-1, srsy-2, sue-1,
sul-2, syd-1, syg-1, T12A7.2, T28D6.4, T28D6.5, tag-180, tax-6, tba-5, tbc-16, tbc-8, tmc-1, tom-1, tpa-1, trk-1, trp-2, twk-17, twk-2, twk-39, tyra-3, ubc-17, unc-1, unc-10, unc-103, unc-104,
unc-13, unc-14, unc-16, unc-18, unc-2, unc-25, unc-36, unc-41, unc-43, unc-53, unc-58, unc-64, unc-7, unc-73, unc-77, unc-79, unc-80, unc-9, VM106R.1, W05H12.1, Y54G2A.26, Y64G10A.7, ZC581.9, zfh-2, ZK265.7

Gene list: neuromuscular synaptic transmission (GO:0007274)
